superficial stratum of ITTh
Mus musculus (genes given as human orthologs), Harmonizome dataset Allen Brain Atlas Adult Mouse Brain Tissue Gene Expression Profiles

Set type: tissue
Association: gene-tissue associations by differential expression of gene across tissues
Measurement: gene expression by in situ hybridization

High expression (450):
DCAKD, DCTN2, KMT5A, UBALD2, HDAC1, CLVS2, KLHL22, TNFRSF25, ARL8A, RCC2, RANBP6, KDM4C, EHD1, SLC25A51, ABHD13, PCDHA5, SPON1, FBXO21, SENP1, MED17, PIP5K1A, DHX35, BLTP2, DGKI, NUP37,
REEP2, PEA15, PLK5, BCL7A, CDC23, UMPS, SULT1B1, CYP7B1, CPD, TIAL1, METTL8, C1QL2, PKDREJ, WAC, LRRTM4, DLC1, CRLF1, GALNT17, TRIT1, SENP2, SORBS1, TARDBP, VPS13C, NXT2, SLC11A1,
DHX32, NDUFS3, CIITA, CERS6, ARSJ, PDZD11, LZTR1, DGAT2, EPHA7, LY6D, TDP1, CYP2C9, RBM15, MEGF9, REV1, SEC24D, RNF169, UBE2D1, WDR43, TRIM65, RASL10A, TAB2, SLC39A6, KLF13, PPP1R27,
PHIP, GPN1, PABPC5, NCOA3, PPFIA2, ARCN1, DMRTA1, STX5, MED25, MSL2, SLC7A14, RSL1D1, SLITRK3, SLC44A5, TRPC6, DSP, FAM110B, PTGER3, RGS16, CCDC85A, DDX41, PROX1, TRIM11, NSUN7, TDO2,
ORAI2, ST7, MIB2, TAFA4, MRPS9, MTCH1, LIN37, TMPRSS3, STAG2, ARL1, NT5DC3, SERPINB2, OR4Q3, CRTC1, SPOCK3, OR52B4, GTSF1, TASOR, PDS5A, BZW1, SIPA1L3, FAM163B, FNIP2, NEDD8, IL1RAP,
AP3D1, NSMCE4A, RAMP3, NTF3, SURF6, TNNT1, PRDM5, ACBD7, MTMR12, KCNJ3, PEX26, NUDT13, SETD3, OR4C3, CLK4, SAFB2, ZBTB17, BAZ1B, FABP1, BAG4, CEL, TTC13, BTC, ZSWIM4, EDEM2,
SHISA9, SH3GL1, SNTB2, VPS45, DHX33, MAU2, GPR151, GGT7, NDUFS4, TTC19, ATXN7L2, MINDY3, BOK, CNOT8, RGS7, IRAG1, HTR4, NTNG1, U2SURP, CARMIL1, IFT57, NEIL1, SAA2-SAA4, GFOD1, CYS1,
KYNU, ADARB2, CHDH, DRD3, IPPK, ADARB1, TBC1D22A, ZPLD1, PPP6R2, SBF1, DPY19L2, MFAP3, ZNF566, CDH9, PJA2, CTSF, SLC4A7, ITM2B, PNPLA1, SYT9, NSF, ABHD17C, ZMYND8, GABRA4, ELL,
MED13, CACNA1C, GPR12, MB21D2, PCGF6, CPSF6, MMD2, CBFB, AQP3, DAB2, CTNND1, ZFAND2B, TNRC6C, PLEKHG1, FYN, LRRTM1, AGFG1, TNC, EZH1, TELO2, FBXL21P, CHML, NSMF, TANC1, CPOX,
EIF3A, SLC25A23, BRPF1, POLG, GPBP1, SREK1, OSBPL2, HAUS5, PRKCD, DCPS, KLHL32, TRIM44, TCP11L2, IRAK1BP1, FOXK1, EMG1, MMP28, KCNC2, B4GALT4, KCTD6, PKP2, ARL6IP5, GABBR2, PPP2R5D, NPR2,
SLC29A1, KIAA0232, SULT6B1, LRRN2, PPP1R13B, DAPK1, SEPTIN10, ZCCHC7, FOXO1, FABP4, RALGAPA2, WDR91, DNAL4, AK4, PTPN3, KCTD21, LRTM2, ST6GALNAC3, PLCB2, CCT2, PRKD2, RBM26, MYO5C, ANXA6, NEK6,
CCBE1, SLC24A3, TYK2, CGAS, LCT, SLC66A2, UBP1, LYST, MPRIP, LHFPL6, YPEL4, DIMT1, RNF112, AMER3, NRN1, TRIM33, FRY, EIF3H, PPP1R11, NARF, KCNU1, MYCL, CYP46A1, ZNF277, ST18,
ARPC2, SKA1, IFT20, COQ8A, SUSD4, PTPRJ, MSL1, PPP1R26, TSC2, ADAMTS19, IRF2, RNF114, GNGT2, ZMAT4, HNRNPC, DHX40, RASL11A, PCDHGB4, CRMP1, PTPRS, PTPRE, GRXCR1, COPZ2, CCDC136, GRID2IP,
SH3BP5, PDP1, SEMA5A, PTCHD3, ELMO2, GPR162, MRI1, SCUBE2, C8orf76, S100A4, TIAM1, SMARCC2, DCLK2, TECTA, BANP, ZDHHC22, SNX15, ARHGAP39, LHFPL2, NPRL3, MPHOSPH10, GID4, FYCO1, DIXDC1, BOD1L1,
IQGAP2, IL1R1, DPM1, KCNJ9, CNKSR2, LEF1, PSMD6, GJC1, SHISAL1, VANGL1, RPS6KA2, CZIB, MATCAP1, IGF1R, SPATA2, MLF2, CTTN, MAT2A, SHPRH, PTPN4, NUP85, NOL4L, HMG20A, PPP1R21, MRPS28,
RPRD1A, ERCC6L2, BCL2L13, GNG10, STX2, SNRPA1, TNFAIP6, RGS7BP, PABPC1, ADGRA1, BTBD9, ARHGAP20, PCP4, TBP, RNF19A, CXCL6, TTC14, PCDHGB2, TBC1D20, EPHA1, IL18R1, INTS13, WFDC5, LRRC7, TLCD4,
GSS, WFIKKN1, DNM2, DERL1, TSPAN14, TMEM38A, RPL18A, PIAS2, CDON, CD47, BABAM2, CDC42BPA, NOP58, SMOC2, SNX31, STX12, RFX3, RAB37, RNASE12, STARD7, ERO1B, CYB5R4, MMP10, PRKG2, MRPL30,
RTTN, PALM2AKAP2, MTFP1, SLC50A1, CHRNA4, NIN, ELK1, THNSL2, GLRX2, GABRA5, BCL7C, PRKCQ, ADAMTS15, CCAR1, SOCS6, TMEM131, MTCL3, EIF5A, TBCK, XYLT2, DLX4, ERBIN, RTN1, ZC3H11A, DOT1L

Low expression (252):
GNPDA2, ETAA1, MAGEB5, CNTLN, TMEM255B, THTPA, MEFV, CCL22, CBLC, SLC25A31, RUBCNL, AGRP, GSTA3, RAB22A, DNAH14, DNAJB12, CNDP1, FAM124B, LOC81691, RGSL1, KCNIP1, RPAP1, POLH, SLC5A11, ZDHHC19,
SDF2, LOX, LMX1B, HSD17B2, TSHZ2, CFAP65, CRIPTO, DDIT4L, GNG11, ARHGAP26, PDIA3, UBL5, SMC1B, B4GALT6, ALKBH1, SYNC, OCM, PON3, MCRIP2, CDH1, CMC2, ZSWIM3, KCNK13, LAIR1, ZBED5,
PLET1, COL5A2, ADAM33, STEAP1, METTL22, SLC51A, IL36B, TRIQK, EPB41L5, RAX, NTRK2, CLU, COX4I2, SERPINI1, BCR, OMG, ITGA2B, PMCH, PILRB, UGP2, GOLGA4, DNER, CD96, HCAR2, ADAMTSL5,
CNR1, FGF6, EDEM1, MMP11, CCDC83, FGD6, LRRC66, SLC33A1, FFAR4, CMTM4, TMC2, PID1, GMFB, BFSP1, AOX1, COL6A1, SCG3, TRIB1, ALDH1L2, UTRN, ITFG1, ANKUB1, TSC22D1, AGTR1, BRD8,
KCNQ4, BLOC1S1, SCN9A, SMPD1, CCKBR, ART3, PKIG, VPS37A, BEND3, RPN1, PIK3C2A, GLTPD2, SCAMP3, PAX7, ALPG, SPATA31F1, LIMS1, ADGRL2, GSTM1, FANCD2OS, CCL1, KCNA10, IDO1, TLR8, NLRP3,
CAPZA3, PCSK9, DMWD, IMPA2, HTR5A, NSUN6, NAALAD2, SLC44A4, DMTF1, UBIAD1, CEACAM19, FRG1, WFDC2, MPPE1, SLC35B2, SCPEP1, NUDCD2, SLC26A8, SRGAP3, PLA2G4B, NEGR1, ERAP1, MNX1, LY6G5C, TFF3,
CYP2U1, GEN1, GUCY2C, NPHS2, PDGFD, TNPO1, DAD1, MT-ND3, ATP5IF1, CDKN1A, GFUS, CASP14, KCNT1, GPR85, IHH, FAM76B, FBLN7, REX1BD, GPR87, SBNO1, CDK2AP1, PDK4, CAMP, CCNH, PRDM9,
SNX27, LRR1, EPB41L1, ELOC, DND1, AASDHPPT, ITGA5, NR2F2, SLC7A5, GARIN5A, ABHD11, TAS2R13, CEBPE, PAH, ITLN1, DTNBP1, SLA, CAMKMT, RADIL, ZNF208, NUDT16, SYCE1, NUAK1, HESX1, TRMT9B,
SERPINB4, ARL5A, RPS2, AMPD1, TMEM97, ZNF780A, ESS2, SLC32A1, HLA-DQA1, MEIS2, CCRL2, DPH6, CXCL16, MAN1A1, RIPPLY3, ITGA10, LYPD4, STAC2, MYO10, KCNMB1, FSCN3, DNAAF6, ACE, PPP2R2B, TLX2,
ENPP2, MRPS6, PLBD1, GOLGA7B, ZKSCAN8, CD4, MOB3B, PCDHGA2, EVA1A, CYP24A1, TRAPPC2L, ZNF518A, POU2AF3, ADH1C, TSSK2, PADI4, TTC3, SERPINA5, CPLX4, NDUFC2, SYTL5, BMPR1B, LRRC27, ARHGDIG, TBX3,
PKD1L3, HOXD8
